CTD Gene-Chemical Interactions
Organism: Homo sapiens
Source: Harmonizome
Chemical-gene interactions curated from literature

AKR1C3, AKR7A2 (benz(a)anthracene-3,4-dione)
HMGCR (27-hydroxy-4-cholesten-3-one)
CHRM1 (muscarinic toxin 7)
HPRT1, SULT1A1 (1-methoxy-3-indolylmethylglucosinolate)
HIF1A, VEGFA (4-methyl-7-diethylaminocoumarin)
GSTA1, GSTA3 (5-androstene-3,17-dione)
PRL (pro-thyrotropin releasing hormone)
HRH3 (3-fluoro-3-(3-fluoro-4-(pyrrolidin-1-ylmethyl)phenyl)-N-(2-methylpropyl)cyclobutanecarboxamide)
PIK3CG (5-(2,2-difluorobenzo(1,3)dioxol-5-ylmethylene)thiazolidine-2,4-dione)
HIF1A, TFRC (tris(4-methyl-1-pyrazolyl)borohydride)
MMP2, MMP9, PLAU (SB 3CT compound)
CYP1A1, CYP1A2 (2-methoxy-4-aminoazobenzene)
ESR1 (6,7-dihydro-1,1,2,3,3-pentamethyl-4-(5H)indanone)
ABCC1 (technetium Tc 99m 1,2-bis(bis(2-ethoxyethyl)phosphino)ethane)
CHRNA4, CHRNB2, CYP2E1, DRD2, HTR3A (Pyridines; Any organonitrogen heterocyclic compound based on a pyridine skeleton and its substituted derivatives. (Chemical Entities of Biological Interest Ontology, CHEBI_26421))
ATF3, CYP19A1, PTGS1, PTGS2, TNFRSF10A, TNFRSF10B (1-((4-methylsulfonyl)phenyl)-3-trifluoromethyl-5-(4-fluorophenyl)pyrazole)
TYMP (5-chloro-6-(1-(2-iminopyrrolidinyl) methyl)uracil hydrochloride)
ABCC1, CYP3A4, POR (methoxy-morpholinyl-doxorubicin)
CRP, CYP2C19, CYP2C9, CYP3A4 (mono(2-ethyl-5-oxohexyl)phthalate)
CYP1A2 (4-nitroquinolone-1-oxide)
CCL2, CCL3, CCL4, CXCL10, TNF (roflumilast N-oxide)
AHR (3-nitrobenzo(a)pyrene)
ALB (phenylmercuric chloride)
AHR (6-methylbenz(a)anthracene)
SLC22A6, SLC22A8 (mercuric oxide)
CFTR (6-hydroxy-10-chlorobenzo(c)quinolizinium)
EDN1, GJA1 (Cys(11)-Cys(15)-endothelin-1 (11-21))
ABCB1 (S-methyl N,N-diethylthiocarbamate sulfone)
CASP1, CASP3, SP1 (tyrosyl-valyl-alanyl-aspartal)
CYP1A2, CYP2C19, CYP3A4, SLC9A1 (N-(4-cyano-benzo(b)thiophene-2-carbonyl)guanidine)
